# HMGB3

Organism: Homo sapiens
Source: Enrichr library Enrichr Submissions TF-Gene Coocurrence
Set type: genes that most often occur with a transcription factor in gene lists submitted by users
Resource: http://amp.pharm.mssm.edu/Enrichr

Genes (299):
ALYREF, ANLN, ANP32B, ANP32E, ARHGAP11A, ASF1B, ASPM, ATAD2, AURKA, AURKB, BHLHE40, BIRC5, BLM, BRCA1, BRIP1, BUB1, BUB1B, CBX3, CBX5, CCNA2, CCNB1, CCNB2, CCNE1, CCNE2, CCNF,
CD24, CDC20, CDC25A, CDC25C, CDC45, CDC6, CDC7, CDCA2, CDCA3, CDCA5, CDCA7, CDCA8, CDK1, CDKN3, CDT1, CELSR1, CENPA, CENPE, CENPF, CENPH, CENPI, CENPK, CENPM, CENPN, CENPU,
CENPW, CEP55, CHAF1A, CHAF1B, CHEK1, CHEK2, CIT, CKAP2, CKAP2L, CKS1B, CKS2, CLSPN, CSE1L, CTPS1, DBF4, DDR2, DDX39A, DEK, DEPDC1, DEPDC1B, DHFR, DKC1, DLGAP5, DNAJC9, DNMT1,
DPYSL2, DSCC1, DTL, DTYMK, DUT, E2F1, E2F7, E2F8, ECT2, EGR1, ENO1, EPRS1, ERCC6L, ESCO2, ESPL1, EXO1, EZH2, FABP5, FANCA, FANCD2, FANCI, FBXO5, FEN1, FOS, FOXM1,
FSCN1, GAPDH, GINS1, GINS2, GMNN, GTSE1, H1-0, H1-2, H2AX, H2AZ1, H2AZ2, HDGF, HELLS, HJURP, HMGA1, HMGB1, HMGB2, HMGN2, HMMR, HNRNPA1, HNRNPA2B1, HNRNPAB, HNRNPD, HNRNPU, HOOK1,
HOOK2, HPRT1, HSP90AA1, HSP90AB1, HSPA8, HSPD1, HSPE1, ID1, ILF2, JPT1, KIF11, KIF14, KIF15, KIF18A, KIF18B, KIF20A, KIF20B, KIF22, KIF23, KIF2C, KIF4A, KIFC1, KNL1, KNSTRN, KNTC1,
KPNA2, LBR, LDHA, LDHB, LGALS1, LMNB1, LMNB2, LRIG1, MAD2L1, MARCKS, MARCKSL1, MCM10, MCM2, MCM3, MCM4, MCM5, MCM6, MCM7, MELK, MKI67, MND1, MRPS12, MRPS7, MTHFD2, MYBL2,
NAP1L1, NASP, NCAPD2, NCAPG, NCAPG2, NCAPH, NCOA3, NDC80, NEIL3, NEK2, NME1, NPM1, NSD2, NUCKS1, NUCLEOLIN, NUF2, NUSAP1, ODC1, OIP5, ORC1, ORC6, PAICS, PARP1, PBK, PCLAF,
PCNA, PGK1, PHGDH, PIMREG, PKM, PKMYT1, PLK1, PLK4, POLA1, POLE2, POLQ, POLR1B, POLR1G, PRC1, PRIM1, PRNP, PRR11, PSAT1, PSIP1, PSMA7, PSRC1, PTMA, PTTG1, PXDN, RACGAP1,
RAD51, RAD51AP1, RAD54L, RAN, RANBP1, RBBP7, RBMX, RCC1, RFC3, RFC4, RFC5, RNASEH2A, RPA3, RRM1, RRM2, SACK1D, SERBP1, SET, SGO1, SGO2, SHCBP1, SKA1, SKA3, SLC25A5, SLC7A5,
SMC2, SMC4, SNRPD1, SNRPF, SOAT2, SOX4, SPAG5, SPC24, SPC25, SPDL1, SQLE, SRSF1, SRSF2, SRSF3, SRSF7, SSRP1, STIL, STMN1, TACC3, TFRC, THBS1, TIMELESS, TK1, TMEM97, TMPO,
TMSB10, TOP2A, TPI1, TPM1, TPX2, TRIP13, TROAP, TTK, TUBA1A, TUBA1B, TUBA1C, TUBB, TUBB4B, TYMS, UBE2C, UBE2S, UBE2T, UHRF1, UNG, VRK1, WDHD1, YBX1, ZWILCH, ZWINT
